DLL3 (Homo sapiens): relations recorded in curated interaction databases

DLL3 interacts with CGRRF1 (BioGRID) [PMID 33961781]; CUL3 (BioGRID) [PMID 35563538]; HSPA1A (BioGRID) [PMID 33961781]; HSPA1B (BioGRID) [PMID 33961781]; HSPA7 (BioGRID) [PMID 33961781]; MYADM (BioGRID) [PMID 33961781]; PDP1 (BioGRID) [PMID 33961781]; TUBB8 (BioGRID) [PMID 33961781]; XYLT2 (BioGRID) [PMID 33961781].